# PD148143

Organism: Homo sapiens
Source: Probes & Drugs

Targets (15):
- ALDH1A1 (aldehyde dehydrogenase 1 family member A1): biochemical pActivity 4.6
- ALOX15 (arachidonate 15-lipoxygenase): biochemical pActivity 4.6
- AMPC: biochemical pActivity 4.3
- CASP1 (caspase 1): biochemical pActivity 4.7
- CASP7 (caspase 7): biochemical pActivity 4.6
- FBXO3 (F-box protein 3): biochemical pActivity 4.8
- GAA (alpha glucosidase): biochemical pActivity 4.4
- HPGD (15-hydroxyprostaglandin dehydrogenase): biochemical pActivity 4.55
- HSD17B10 (hydroxysteroid 17-beta dehydrogenase 10): biochemical pActivity 4.55
- KDM4E (lysine demethylase 4E): biochemical pActivity 4.55
- KMT2A (lysine methyltransferase 2A): biochemical pActivity 4.45
- MAPT (microtubule associated protein tau): biochemical pActivity 4.7
- MEN1 (menin 1): biochemical pActivity 4.65
- TGR: biochemical pActivity 4.55
- USP2 (ubiquitin specific peptidase 2): biochemical pActivity 4.95
